Organism: Mus musculus
Source: RegNetwork

Targets (20):
Bdp1 Brf1 Gtf3c1 Gtf3c4 Lzts1 Polr1c Polr2e Polr2f Polr2h Polr2k Polr2l Polr3a Polr3b Polr3d Polr3e Polr3f Polr3g Polr3h Polr3k Tbp

Regulator: Gtf3c3 (general transcription factor IIIC, polypeptide 3)
